Organism: Macaca mulatta
Source: Gene Ontology annotations
Aspect: molecular function
Evidence codes: IEA electronic annotation

Genes annotated directly (1):
- PDE1A (phosphodiesterase 1A): enables, IEA

GO term: calmodulin-activated 3',5'-cyclic-GMP phosphodiesterase activity
Catalysis of the reactions: nucleoside 3',5'-cyclic GMP + H2O = GMP + H+; this activity is activated by binding to calcium-bound calmodulin.
Identifier: GO:0048101
Synonyms: calcium- and calmodulin-regulated cGMP-specific phosphodiesterase activity; calcium- and calmodulin-regulated cyclic-GMP phosphodiesterase activity; calcium/calmodulin-regulated cGMP-specific phosphodiesterase activity
Parent terms: is a 3',5'-cyclic-GMP phosphodiesterase activity
